Organism: Homo sapiens
Source: Harmonizome dataset DISEASES Text-mining Gene-Disease Association Evidence Scores
Set type: disease
Association: gene-disease associations from automated text-mining of biomedical literature
Measurement: association by text-mining

Genes (9):
- PDE4D (phosphodiesterase 4D)
- PRKAR1A (protein kinase cAMP-dependent type I regulatory subunit alpha)
- GNAS (GNAS complex locus)
- PDE4B (phosphodiesterase 4B)
- HTN3 (histatin 3)
- PTH (parathyroid hormone)
- ADO (2-aminoethanethiol dioxygenase)
- PDE4A (phosphodiesterase 4A)
- CREB1 (cAMP responsive element binding protein 1)

Set: acrodysostosis
A dysostosis that results_in shortening of interphalangeal joints located_in hand or located_in foot along with mental deficiency. (Human Disease Ontology, DOID_14669)
